# regulation of ferroptosis

Organism: Danio rerio
Source: Gene Ontology annotations
Aspect: biological process
Evidence codes: IGI genetic interaction; ISS sequence or structural similarity

Any process that modulates the frequency, rate or extent of ferroptosis.

Genes annotated directly (3):
- slc39a7 (solute carrier family 39 member 7): involved in, ISS
- tulp1a (TUB like protein 1a): acts upstream of or within, IGI with ZFIN:ZDB-GENO-221212-3 PMID:36396940
- tulp1b (TUB like protein 1b): acts upstream of or within, IGI with ZFIN:ZDB-GENO-221212-3 PMID:36396940

Further genes annotated to more specific terms (2):
- aifm2 (AIF family member 2, ferroptosis suppressor)
- aldh7a1 (aldehyde dehydrogenase 7 family, member A1)

Identifier: GO:0110075
Parent terms: is a regulation of programmed cell death
Regulates: regulates ferroptosis
Child terms with annotated genes: negative regulation of ferroptosis (2)
